Regulator (lncRNA or gene): PHBP1 (PHB1 pseudogene 1)
Species: Homo sapiens
Database: LncTarD

Positively regulated targets (1):
- PHB1 (prohibitin 1): Esophagus squamous cell carcinoma, interact with mRNA, cell proliferation(+);cell cycle(+);cell growth(+); PMID 28404970
